Organism: Homo sapiens
Source: Harmonizome dataset TargetScan Predicted Nonconserved microRNA Targets
Set type: microRNA
Association: target gene-microRNA associations predicted using nonconserved miRNA seed sequences
Measurement: association by computational motif search

Genes (711):
ADAM30, NDUFA7, ZNF792, PIWIL3, XAGE2, ADAMTSL5, SMAD5, MGARP, GULP1, EDIL3, C5orf24, ZNF680, CCDC47, AQP3, GSTCD, GOLGA7, AGTR1, SPDYE3, ZNF506, RBBP8, KIAA1586, CD163, C3orf80, PARD3, DEFA6,
TMEM65, CDK6, CPSF2, CYBRD1, ACADL, UEVLD, CLDN16, MFN1, CHST7, F5, TRAM1L1, ADH5, SNX16, STEAP4, RALA, NOS2, KL, PARP4, AP4E1, NUP50, NR2C1, MSANTD4, BTLA, NUP54, MAVS,
SOX7, SPDYE1, ATM, ZNF326, CDCA3, CDCA4, CFAP44, GRIK2, NVL, PTGR2, SLU7, ZDHHC2, OPN1SW, PRKACB, PRKG1, FBXO33, ZNG1F, ZNG1E, ZNG1C, CCNY, ZNG1A, COQ6, AK3, KDM7A, CD5L,
MARCHF6, ALG11, JAK2, ZNG1B, RO60, CCSER1, CMPK2, ECPAS, TRUB1, MPHOSPH8, INSIG2, REG3G, SF3A1, SYT11, FCRL2, GABPB1, SMC6, FYB2, HNRNPA3, ASB3, METTL6, C1QTNF9, BRIX1, STIM2, RBM24,
CABCOCO1, CREB1, ACAT2, PHOSPHO2-KLHL23, PHYHIPL, PCDHB9, ADIPOQ, CYP3A7, SACS, PIWIL1, B3GALT5, FAM221A, ZNF184, ZNF239, AKIRIN1, BBS10, INSIG1, EFHC2, PRLR, SRP9, SANBR, DPYS, NCOR1, MDFIC, STEEP1,
FGF12, LIPA, MEIOC, CLDN12, DNAH8, RAD54B, RNF149, LURAP1L, DUT, XPNPEP1, HERPUD1, LSM14A, MIPOL1, CACNB4, KLHL23, GTF3C3, CENPQ, ANKRD26, ZNF322P1, C3orf38, BOD1L1, MED29, RFC3, ZNF649, AFDN,
SPDYE6, CHST9, IKBIP, ORC5, LRRC7, UTP3, KIF20B, HPGD, LIG3, ZMYND11, CPD, PRKRA, DRAM2, MYOZ2, LACTB, ZNF124, C21orf91, MARCKS, MMUT, SHISAL2B, RIOX2, MZT1, FAM135A, C5orf22, PROK2,
FGG, TMEM64, KRT28, ING1, THAP1, SCCPDH, SORCS1, CCDC179, XCL2, SLC30A7, PABPC5, KNSTRN, PHLDA1, PAK1IP1, SCML1, ZRANB3, GUCY1A1, PRPF39, MS4A12, ZNF273, CSTF2T, N4BP2, DHRS7, TRIM36, RAPGEF4,
PHF8, AKAP11, UGT2B7, LVRN, SCAMP1, PPEF2, TNFSF10, DDX46, SASS6, CCDC137, CD9, HOXD13, MTHFD1, PDAP1, CAMLG, CDC14A, ZNF80, SCARF1, EVI2A, RGPD5, SPACA1, RAB39A, SESTD1, PARD6G, ADAMTSL3,
GPSM2, PCMT1, ABI3BP, NHLRC3, HLTF, TIAM2, KREMEN1, XCL1, BRWD1, MTA1, COL11A1, WNK3, CDO1, B3GALNT1, DIAPH3, FAM50B, ADAMDEC1, DIPK1A, RAB27B, PRIMPOL, SBF2, NRK, SCN7A, RNF146, PCDH9,
RGPD6, DPY19L4, SH3D19, OTUD5, CAMK4, ETNK1, CSGALNACT2, GJB7, DNAJB4, PCDHB10, PEX3, RNF138, ZNF468, FAM161A, PRDX6, ATP11A, TRIM37, MBIP, ZNF501, PDLIM5, CLVS1, TTPA, AP1AR, COMMD2, THAP6,
TNFRSF21, HLA-G, MAIP1, ZNF736, CFDP1, TDP2, CCL26, MTCP1, ANKRD20A2P, ANKRD20A1, ANKRD20A4P, CHSY3, PDCD5, C4orf33, CFAP210, PCNP, SERPINB2, C10orf90, LRRC34, AIDA, DCK, TMEM242, LYPD3, SEC22C, LRRC37B,
RUFY2, GORASP2, ZKSCAN7, AHCTF1, KRT24, CKAP4, KRT222, RGPD8, TNIP2, PHC3, CEP97, IGF2BP3, NUFIP1, ERLIN2, NALCN, ECHDC1, ME1, GFPT1, LNX1, ZNF572, TM6SF1, RIMOC1, TVP23C, MEX3D, SUPT3H,
ZNF23, CHIC2, C6orf118, SLC7A1, ABCA8, DCTN6, GPR160, ISM1, TRIM15, CLDND1, LRP2, HNF4G, SLC22A10, ERBB2, MAPKAPK5, ZRANB2, PRKAG2, FMO5, STOML3, FZD6, PYHIN1, DPH6, KIF15, PARPBP, CSTB,
BMERB1, TFDP3, TMX1, DIRC1, CCNB1, TOMM20L, HNRNPM, ERCC6L2, EXPH5, BTBD18, SNX15, PGAM4, RPS23, CWC22, PAQR9, VSIG1, ADSS2, DONSON, ADAM18, FNDC7, SAV1, ZBTB20, DNAJC10, TMEM258, CNTN5,
ACSL4, TMEM69, G3BP1, CHN1, DPY19L2, USP48, AKAP8, STAP1, FBXL3, ITGAM, NMNAT1, SAMD9, ZNF117, USP36, CLDN8, CYP20A1, MIER1, PPIC, MSR1, LRRC58, CSNK1G1, MTFR1, ABCB11, MARCHF7, PYROXD1,
PTPRG, EPHA3, NUGGC, DCAF13, ZNF624, PGAM1, PTPRR, BPTF, SOX30, APLF, FDFT1, ENPP4, ABCC4, GREB1, ZNF28, TAT, VWA8, MROH9, ARHGEF38, CARD18, PCDH10, STK24, PLEKHH2, FERMT3, PNPLA8,
IQCJ, PPIL6, PAFAH1B2, IRX5, FMR1NB, TRIM2, POLI, NENF, NRG4, L3HYPDH, CDV3, TPRG1, PLAG1, LRRC75A, GRM5, RAB3GAP2, KRT15, ME2, TRPC5, TPMT, SDC2, CIP2A, JADE1, RHPN2, PECR,
G2E3, DIP2B, YPEL2, SYNM, MIS18BP1, DISC1, LINC02909, NDC1, TSNAX, CEP83, CYP7B1, SMG1, PARP12, C9orf72, SPATA6L, ZNRF2, EPB41L5, RNF128, STEAP2, IFNL1, PPP3R2, TWSG1, SPOCK1, IL15, RPS6KA5,
SPINK5, ADAMTS2, ZC3HAV1L, CXCL11, TUSC1, GASK1A, HHEX, SEC22B, EFEMP1, BBOX1, TP53INP1, FAM120C, TMEM92, BTBD7, SMARCE1, FAM111A, GOLGA5, WBP4, ZFP91, FOXJ3, PLEKHA1, MSTN, TCP11L1, FGFR1OP2, NRCAM,
ZNF280B, TBC1D32, NUMB, NKAIN3, FAM114A2, ABCA12, SMPX, RNF41, CKS2, PSMB5, MYLK4, SLAIN1, LRRC42, DCLK1, TPM1, EMP1, UBQLN2, ARRDC4, OGN, SNX14, TRAM1, ELK3, EFCAB13, INPP5A, PSMG2,
ZMYM1, FSIP1, KCNC2, FDXACB1, STAT1, HEMGN, RAD51AP1, GPR171, LANCL1, OTUD6B, ZBTB11, RFPL2, MTMR8, FAM117B, SELENOP, UNC45B, NIP7, SWAP70, SBNO1, ATRX, PPM1F, TRIM9, SGTB, LRAT, RNFT2,
THOC2, HSF2BP, ZNF492, FMNL2, TMEM167B, GTF2H3, CCDC186, ZC3H11A, CAPN2, MTX2, OIP5, SRSF3, ODAPH, STX17, HIPK1, CBFB, BZW1, CPS1, SELENOT, ANGPTL7, SEMA3E, GSDMA, CUL5, MSH2, ITCH,
SLC71A1, ELAPOR2, ZCRB1, SNCA, ALDH3A2, SUCLG2, SLC38A2, TSPYL6, SKIL, HEY1, CA8, RFX7, PKIB, DKC1, ZBED11, MED28, PDE6D, DHRS1, CANT1, CD109, NUDT10, DNAH12, METTL15, UGT8, HIBADH,
EFCAB5, EPS8, LCOR, OMA1, HECTD2, NEDD1, JUND, ZNF627, MME, PTPN22, CLYBL, ADAMTS9, SERINC5, PSMC2, PRPF4, RALGPS1, VLDLR, SLC35E2A, SPDYE5, FAM20A, UFM1, ACBD3, TASOR, OXNAD1, LRRIQ4,
RNF2, SMC5, PDE8B, GUCY1B1, GTF2H5, KCNJ2, CLCC1, PCDH20, OCLN, TCEAL4, CLCN4, UTRN, ZNF765, HSPB8, SVIP, TNFAIP8, RFTN2, EPCIP, SPECC1, HPSE, BEX4, LIMS1, CIMIP6, PAPLN, SHISA3,
UGT1A7, FHIP1A, APOL4, UGT1A3, FSD1L, DCAF8L1, PLPP6, IRF8, EIF2AK2, UGT1A1, ASF1A, DUS4L, GPR65, UGT1A6, UGT1A5, SMIM10, AZIN1, WTAP, NF1, SLFN5, MAB21L3, TRIM58, UGT1A4, WDR37, SNX9,
UGT1A8, GSPT2, SLC17A8, RNASEH2B, ALG10, SIGLEC10, NPNT, RB1CC1, SMURF2, FAM174A, APOBEC3G, GPR137C, EIF1AD, GOPC, CCDC93, KRIT1, KLRC3, SDCBP, RFPL3, RBMX, INSM2, ERCC6L, UGT1A9, SLC9B1, NAALAD2,
HDIP1, UGT1A10, HDAC9, ERG, KCNK2, CCN3, PLAGL2, RNF111, LRRN3, CAGE1, KLRD1

Set: hsa-miR-548a-5p
Link: http://www.targetscan.org/cgi-bin/targetscan/vert_70/targetscan.cgi?mirg=hsa-miR-548a-5p
